positive regulation of actin nucleation
Mus musculus, Gene Ontology annotations

Any process that activates or increases the frequency, rate or extent of actin nucleation, the initial step in the formation of an actin filament in which actin monomers combine to form a new filament.

Identifier: GO:0051127
Synonyms: up regulation of actin nucleation; up-regulation of actin nucleation; upregulation of actin nucleation
Parent terms: is a regulation of actin nucleation; is a positive regulation of cytoskeleton organization; is a positive regulation of supramolecular fiber organization
Regulates: positively regulates actin nucleation
Child terms with annotated genes: positive regulation of Arp2/3 complex-mediated actin nucleation (8)
Aspect: biological process
Evidence codes: IDA direct assay; IEA electronic annotation; IGI genetic interaction; ISO sequence orthology; ISS sequence or structural similarity

Genes annotated directly (6):
- Fmn1 (formin 1): acts upstream of or within, IDA PMID:14647292
- Trim27 (tripartite motif-containing 27): acts upstream of or within, IGI with Washc1 PMID:23452853
- Whamm (WAS protein homolog associated with actin, golgi membranes and microtubules): involved in, ISS; IEA; ISO
- Scin (scinderin): involved in, IEA; ISO
- Gsn (gelsolin): involved in, IEA; ISO
- Magel2 (MAGE family member L2): acts upstream of or within, IGI with Washc1 PMID:23452853

Further genes annotated to more specific terms (8):
- Nckap1 (NCK-associated protein 1)
- Wasf3 (WASP family, member 3)
- Wasf2 (WASP family, member 2)
- Fchsd2 (FCH and double SH3 domains 2)
- Wasf1 (WASP family, member 1)
- Brk1 (BRICK1, SCAR/WAVE actin-nucleating complex subunit)
- Abi2 (abl interactor 2)
- Cyfip1 (cytoplasmic FMR1 interacting protein 1)
